Intrahepatic Cholangiocarcinoma
Homo sapiens, DisGeNET, all sources

UMLS: C0345905
Class: Neoplastic Process

Score 0.3 or more (24):
KRAS, TP53, EGFR, FGFR2, IDH1, IDH2, BAP1, ERBB2, SMAD4, ARID1A, PBRM1, GNAS, IL6, PTEN, PRKACB, RNF43, NOS2, PEG3, PRKACA, PTGS2, ROBO2, SLC5A5, MSLN, KMT2C

Score 0.1 to 0.3 (1):
- ALB (albumin)

Score below 0.1, mostly text-mined (444):
AFP AKT1 KRT19 CD274 BRAF MUC5AC CEACAM5 PIK3CA CCND1 CDKN2A CTNNB1 MDM2 MUC1 NOTCH1 SPP1 CRP MLH1 PIK3CB PIK3CD PIK3CG STAT3 TGFB1 VIM CEACAM3 CEACAM7
L1CAM MTHFR MUC2 MAPK1 PSG2 PTPN3 S100A11 SOX9 TNF VEGFC PROM1 MIR21 BAX BCL2 BRCA1 RUNX3 CD44 CDH1 CDKN1A CDX2 CPS1 EZH2 FGFR4 GPC3 GLP1R
GLUL HDAC1 HIF1A HLA-DRB1 HSPA9 KDR EPCAM SMAD2 MMP9 MSH2 NOTCH2 NRAS PSMD10 PTK7 ROBO1 ROS1 CXCL5 CXCL12 PMEL STIL STK11 TFF1 TGFB2 TGFBI TPM1
BECN1 CHD1L NUAK1 YAP1 POSTN RASSF1 MMRN1 ANO1 PDXP AZIN2 GADL1 MIR145 MIR212 HYCC1 ACTB ALDH1A1 ANXA1 APC ARAF ARG1 ARSA ASPH AZU1 BGN BMI1
BRCA2 CALR CAPNS1 CAT RUNX1 CBLB CCK CD68 ADGRE5 CDH2 CDK4 CDK6 CISH CCR7 COL3A1 CLDN4 ATF2 CRK MAPK14 CTAG1B CYBA CYP7A1 CYP17A1 CD55 DAPK1
DECR1 DMBT1 DNMT1 DPYD EEF1A2 MEGF8 EPHA2 SLC29A1 EPHB2 ERBB4 ERCC2 EYA4 ESR2 ESRRB ETFA MECOM F2RL1 FABP5 FAP FBLN1 FBN2 FGFR1 FHIT FOXM1 FLT4
GAB1 GABPA GCG GLS GLUD1 GPT GRB2 GSTP1 H2AZ1 HDLBP HGD HGF HLA-B HLA-C HLA-DQB1 HMGB1 FOXA2 HOXB7 HRAS HSF1 HSPA4 HSP90AA1 HSPG2 ID3 IGF1
IGF2 IL1B IL1RN IL4 IL6ST CXCL8 IL10 IL12RB2 ITGA3 ITGB3 KCNN3 KIR2DL2 KIR2DL3 KRT7 LCN2 LDHA LOXL2 ME1 MEST MGMT CXCL9 MMP2 ABCC1 MUC4 MUC6
MYC CEACAM6 NBN NCAM1 NEUROG1 NF2 NFE2L2 GNE NRDC OGG1 P2RX7 PAX1 PCYT1A PDCD1 PECAM1 PFKP ABCB1 PKM PLG POU5F1 PPA1 PPARA MAPK3 MAPK6 MAPK8
MAP2K7 PRSS1 PTHLH PTPN14 RAB1A RAD51 RAF1 RBP1 REG1A RNF2 RPL41 RPS4X S100A1 S100A4 S100A6 S100A7 S100B MAPK12 SATB1 CCL2 SDC1 SDC2 SFRP1 SHBG SHMT2
SNAI2 SNAI1 FSCN1 SOX4 SPARC SPINK1 SRC SSX4 ADAM17 TAP2 TAFAZZIN TBX3 TEP1 TFDP1 TGFBR3 THAS THY1 TIMP1 TLR2 TYMS UGDH VDR VEGFA NSD2 WT1
PTP4A1 CXCR4 SLBP AIMP2 TFPI2 KAT6A NR4A3 MFAP5 SLC7A5 CUL4A GEMIN2 PPM1D PPFIBP2 BHLHE40 NUMB IRS2 ABCC3 NR1I2 FCGBP UBE2M USP14 PCSK7 EBAG9 SCAF11 LRRFIP1
MAGI1 PDLIM7 NHERF2 SLIT2 GRAP2 HOMER1 H6PD TRAF4 HDAC9 KEAP1 ZEB2 DLEC1 FGF19 AKT3 BCL2L11 LRPPRC PDZK1IP1 SPRY2 STAM2 ABCC4 AHSA1 RAD51AP1 UGT2B11 NES CKAP4
ADRM1 PRDM5 HHLA2 ANXA10 KLHL2 VASH1 ZHX2 SIRT3 SMUG1 MOB4 RNF19A WWTR1 DNAAF9 POLDIP2 LATS2 CPS1-IT1 SETD2 UHRF1 ADGRE2 DELEC1 HEBP1 FOXP3 CRYL1 RMDN1 CLDN18
VTA1 PPHLN1 GINS2 MPC1 WWOX KRT20 CCHCR1 TRIM44 TUG1 SLC52A1 RMDN3 MOB1A IMP3 FBXW7 STYK1 SYBU NLRP2 RCOR3 HDAC8 MUC13 CA10 SLC12A9 SEMA6A GATM FTO
VTCN1 EHMT1 ZC3H12A TET1 CD276 MAP1LC3B RBP5 REG4 COXFA4L3 AFAP1-AS1 WNT3A IL33 WDR20 DNER PRRT2 UHRF2 LRRK2 RBM45 UBE2F RMDN2 AGR3 CTAG1A SGMS1 NEK8 MACC1
LIAT1 MIR122 MIR142 MIR146A MIR150 MIR152 MIR191 MIR193A MIR195 MIR200C MIR204 MIR214 MIR223 MIR25 MIR26B MIR29A MIR31 MIR96 MIR330 MIR376C MIR424 SSX4B POU5F1P3 CRNDE POU5F1P4
UCA1 MIR590 MIR605 MUC5B CCR2 CDKN2B-AS1 ZGLP1 MIR541 PCAT6 CCAT1 COMMD3-BMI1 COL18A1-AS2 HOXC13-AS CCAT2 LNCNEF CERNA3 LOC110283621 LOC110806263 H3P10
